# phagosome-lysosome fusion involved in apoptotic cell clearance

Organism: Mus musculus
Source: Gene Ontology annotations
Aspect: biological process
Evidence codes: IMP mutant phenotype

The creation of a phagolysosome from a phagosome and a lysosome as a part of apoptotic cell clearance.

Genes annotated directly (1):
- Spg11 (SPG11, spatacsin vesicle trafficking associated): acts upstream of or within, IMP PMID:26284655

Identifier: GO:0090389
Parent terms: is a phagosome-lysosome fusion; part of phagolysosome assembly involved in apoptotic cell clearance
